PD227955
Homo sapiens, Probes & Drugs

Targets (10):
- AMPC: biochemical pActivity 4.65
- MAPT (microtubule associated protein tau): biochemical pActivity 5.0
- NFKB1 (nuclear factor kappa B subunit 1): biochemical pActivity 5.77
- NFKB2 (nuclear factor kappa B subunit 2): biochemical pActivity 5.77
- NPC1 (NPC intracellular cholesterol transporter 1): biochemical pActivity 6.4
- PHKA2 (phosphorylase kinase regulatory subunit alpha 2): biochemical pActivity 4.85
- PKM (pyruvate kinase M1/2): biochemical pActivity 4.8
- RAB9A (RAB9A, member RAS oncogene family): biochemical pActivity 6.45
- RELA (RELA proto-oncogene, NF-kB subunit): biochemical pActivity 5.77
- SMN1 (survival of motor neuron 1, telomeric): biochemical pActivity 6.05
